PD226784
Homo sapiens, Probes & Drugs

Targets (14):
- ALDH1A1 (aldehyde dehydrogenase 1 family member A1): biochemical pActivity 5.05
- BLM (BLM RecQ like helicase): biochemical pActivity 4.55
- FBXO3 (F-box protein 3): biochemical pActivity 4.75
- FFP: biochemical pActivity 4.45
- KDM4E (lysine demethylase 4E): biochemical pActivity 5.15
- KMT2A (lysine methyltransferase 2A): biochemical pActivity 4.62
- MAPT (microtubule associated protein tau): biochemical pActivity 4.53
- MCL1 (MCL1 apoptosis regulator, BCL2 family member): biochemical pActivity 6.14
- MEN1 (menin 1): biochemical pActivity 4.62
- NPSR1 (neuropeptide S receptor 1): biochemical pActivity 5.0
- PKM (pyruvate kinase M1/2): biochemical pActivity 4.7
- POLB (DNA polymerase beta): biochemical pActivity 4.7
- RECQL (RecQ like helicase): biochemical pActivity 4.45
- TGR: biochemical pActivity 4.35
